Gene list: H2869
Species: Homo sapiens
Database: Harmonizome dataset COSMIC Cell Line Gene Mutation Profiles
Description: cell line derived from -666 (Catalogue of Somatic Mutations In Cancer)
Set type: cell line
Association: gene-cell line associations by mutation of gene in cell line
Measurement: gene mutation by data aggregation

Genes (232):
ABCA10, ABCB11, ABCC4, ABTB3, ADAMTS1, ADAMTS18, ADH1A, AHCY, ANKIB1, ANKRD30A, ANPEP, ASIC4, ASXL3, ATM, BABAM2, BPTF, BRI3BP, BTBD8, CALM3, CAPN1, CASD1, CCDC74A, CCL7, CDK2, CEP83,
CFAP251, CFAP46, CHPF2, CLCN4, CLSTN3, CNNM4, COL14A1, CORO7, COX7A1, CREB3L3, CTNNA1, CYP3A43, CYP4Z1, DCAF15, DDX12P, DENND4C, DGKG, DOCK4, DSE, EBNA1BP2, EEF2, EML2, ENTREP1, EPB41L1, EPC2,
EPHA7, EPX, ESYT1, FAM120B, FAM124B, FBXO48, FCGBP, FEM1B, FGF17, FGFR1, FHAD1, FLJ34521, FNDC3B, FOXI2, FRS3, FRY, FTH1P19, GAB1, GALNT7, GART, GGA2, GGT6, GLRX2, GNAS, GPCPD1,
GPR151, GZF1, H2AC25, H3C13, HJV, HLA-A, HLA-B, HLA-C, HMCN1, HMGN4, HRC, ICAM2, IL36R, INPP5D, INPPL1, INTS5, JAKMIP1, KCNH1, KCNK4, KCNS2, KIAA0319, KIF1A, KISS1, KNDC1, KRABD3,
KRT86, KRTAP5-2, LAMA3, LAMC1, LAMC3, LCN1, LILRB4, LNX1, LRIT2, LRP1B, MACF1, MAP1B, MARK4, MCF2L, MCM3AP, MCOLN1, MEFV, MEPCE, MEX3B, MGA, MGAM, MIOS, MLLT3, MPRIP, MRE11,
MS4A1, MUC12, MUC21, MUC3A, MUC3B, MUC4, MYO10, MYO5A, NCOR1, NEB, NEGR1, NOS3, NR1H2, NR2C2, NSD2, NUP85, OAZ1, OBSCN, ODAD1, OR3A1, OTOF, P2RY14, PAK3, PAK6, PBRM1,
PCDHA1, PCK2, PCLO, PDE4DIP, PDLIM1, PISD, PKHD1L1, PKN1, PLB1, PLEKHF1, PLEKHG4B, PLTP, PLVAP, PLXNA4, PLXND1, PPP2R3A, PRAMEF10, PRB2, PRDM10, PRRC2B, PTGDS, PTK7, PTPRN2, PWWP3B, RAMP2,
RASGRF1, RBM47, RET, REXO1, RGS18, RHOXF2, RIF1, RUMY1, SAFB2, SBK2, SCAF4, SDCCAG8, SEC16B, SF3B2, SHANK2, SLC26A7, SLC4A2, SMOC1, SNAI1, SND1, SPAG9, SPATA31A6, SPATS2L, SPINK8, SPON1,
SPRED1, STAMBP, STEAP3, SUPT6H, SYNE2, SYTL2, TBCD, TCF7L1, TECTA, TLE4, TLN1, TMC5, TMEM190, TNFRSF10A, TP53BP1, TRPC4AP, TTC3, TTN, UBAP2, UCP1, UGT1A5, USP24, USP37, VPS50, WASH3P,
ZFYVE1, ZNF257, ZNF530, ZNF653, ZNF677, ZNF729, ZNRF3
